# single cell qPCR up 14BA

Organism: Homo sapiens
Source: Enrichr library Enrichr Users Contributed Lists 2020
Set type: gene lists contributed by users
Resource: https://maayanlab.cloud/Enrichr

Genes (13):
AQP1 DCN DPP4 GATA6 HAND1 HAND2 IGF2 ITGB4 KRT19 PDGFRA PODXL RYR2 SFTPD
